early endosome membrane
Homo sapiens, Harmonizome dataset COMPARTMENTS Curated Protein Localization Evidence Scores

The lipid bilayer surrounding an early endosome. (Gene Ontology, GO_0031901)

Set type: cellular component
Association: protein-cellular component associations by integrating evidence from manual literature curation
Measurement: association by literature curation

Genes (59):
- HPS6 (HPS6 biogenesis of lysosomal organelles complex 2 subunit 3)
- SNX5 (sorting nexin 5)
- SNX6 (sorting nexin 6)
- SNX1 (sorting nexin 1)
- JMJD7-PLA2G4B (JMJD7-PLA2G4B readthrough)
- KIAA0319 (KIAA0319)
- RAB21 (RAB21, member RAS oncogene family)
- ZFYVE28 (zinc finger FYVE-type containing 28)
- PIKFYVE (phosphoinositide kinase, FYVE-type zinc finger containing)
- CLCN3 (Cl-/H+ antiporter 3)
- EPHB1 (EPH receptor B1)
- SNX4 (sorting nexin 4)
- SNX8 (sorting nexin 8)
- CFTR (CF transmembrane conductance regulator)
- SLC9A6 (solute carrier family 9 member A6)
- WASHC2C (WASH complex subunit 2C)
- CLIP3 (CAP-Gly domain containing linker protein 3)
- SNX27 (sorting nexin 27)
- ZFYVE9 (zinc finger FYVE-type containing 9)
- EHD1 (EH domain containing 1)
- MARCHF8 (membrane associated ring-CH-type finger 8)
- MARCHF1 (membrane associated ring-CH-type finger 1)
- PML (PML nuclear body scaffold)
- TICAM2 (TIR domain containing adaptor molecule 2)
- PLA2G4B (phospholipase A2 group IVB)
- KIF16B (kinesin family member 16B)
- EEA1 (early endosome antigen 1)
- JMJD7 (jumonji domain containing 7)
- APPL1 (adaptor protein, phosphotyrosine interacting with PH domain and leucine zipper 1)
- PMEPA1 (prostate transmembrane protein, androgen induced 1)
- PLEKHF2 (pleckstrin homology and FYVE domain containing 2)
- RUFY1 (RUN and FYVE domain containing 1)
- RBSN (rabenosyn, RAB effector)
- TMEM165 (transmembrane protein 165)
- LDLRAD4 (low density lipoprotein receptor class A domain containing 4)
- SNX3 (sorting nexin 3)
- HLA-F (major histocompatibility complex, class I, F)
- HLA-B (major histocompatibility complex, class I, B)
- CD207 (CD207 molecule)
- FCGR1BP (Fc gamma receptor Ib, pseudogene)
- MTMR4 (myotubularin related protein 4)
- FCGR1A (Fc gamma receptor Ia)
- HLA-A (major histocompatibility complex, class I, A)
- EPHA4 (EPH receptor A4)
- HLA-G (major histocompatibility complex, class I, G)
- FIG4 (FIG4 phosphoinositide 5-phosphatase)
- B2M (beta-2-microglobulin)
- ZFYVE16 (zinc finger FYVE-type containing 16)
- SYNDIG1 (synapse differentiation inducing 1)
- VAC14 (VAC14 component of PIKFYVE complex)
- HLA-E (major histocompatibility complex, class I, E)
- HLA-C (major histocompatibility complex, class I, C)
- WLS (Wnt ligand secretion mediator)
- LAMP5 (lysosome associated membrane protein 5)
- TMEM163 (transmembrane protein 163)
- LLGL1 (LLGL scribble cell polarity complex component 1)
- CD8B (CD8 subunit beta)
- PI4K2A (phosphatidylinositol 4-kinase type 2 alpha)
- TMEM184A (transmembrane protein 184A)
